microRNA set: SMARCD2
Species: Homo sapiens
Database: miEAA, NPInter mature

microRNAs (96):
- hsa-miR-4256
- hsa-miR-519a-3p
- hsa-miR-301b-3p
- hsa-miR-324-3p
- hsa-miR-15a-3p
- hsa-miR-519c-3p
- hsa-miR-15b-3p
- hsa-miR-200b-3p
- hsa-miR-1266-5p
- hsa-miR-659-3p
- hsa-miR-1909-3p
- hsa-miR-195-3p
- hsa-miR-3125
- hsa-miR-527
- hsa-miR-519b-3p
- hsa-miR-486-3p
- hsa-miR-188-3p
- hsa-miR-520e-3p
- hsa-miR-4327
- hsa-miR-484
- hsa-miR-4267
- hsa-miR-520a-3p
- hsa-miR-532-3p
- hsa-miR-19b-1-5p
- hsa-miR-30a-3p
- hsa-miR-130b-3p
- hsa-miR-200c-3p
- hsa-miR-29b-1-5p
- hsa-miR-1910-5p
- hsa-miR-3130-3p
- hsa-miR-9-3p
- hsa-miR-150-3p
- hsa-miR-518a-3p
- hsa-miR-634
- hsa-miR-16-1-3p
- hsa-miR-2861
- hsa-miR-4274
- hsa-miR-1236-3p
- hsa-miR-548d-3p
- hsa-miR-186-3p
- hsa-miR-301a-3p
- hsa-miR-302d-3p
- hsa-miR-373-3p
- hsa-miR-2116-3p
- hsa-miR-3133
- hsa-miR-18b-3p
- hsa-miR-152-3p
- hsa-miR-766-3p
- hsa-miR-3148
- hsa-miR-548t-5p
- hsa-miR-302b-3p
- hsa-miR-302e
- hsa-miR-302a-3p
- hsa-miR-650
- hsa-miR-3194-5p
- hsa-miR-520b-3p
- hsa-miR-483-3p
- hsa-miR-454-3p
- hsa-miR-635
- hsa-miR-30e-3p
- hsa-miR-3666
- hsa-miR-30b-3p
- hsa-miR-3153
- hsa-miR-148a-3p
- hsa-miR-29b-2-5p
- hsa-miR-200a-3p
- hsa-miR-550a-3p
- hsa-miR-2355-5p
- hsa-miR-520c-3p
- hsa-miR-30c-1-3p
- hsa-miR-30d-3p
- hsa-miR-4294
- hsa-miR-920
- hsa-miR-372-3p
- hsa-miR-153-3p
- hsa-miR-670-3p
- hsa-miR-130a-3p
- hsa-miR-877-3p
- hsa-miR-4290
- hsa-miR-497-3p
- hsa-miR-19a-3p
- hsa-miR-302c-3p
- hsa-miR-1224-3p
- hsa-miR-3173-3p
- hsa-miR-299-3p
- hsa-miR-376c-3p
- hsa-miR-1915-3p
- hsa-miR-4295
- hsa-miR-526b-3p
- hsa-miR-3155a
- hsa-miR-500a-3p
- hsa-miR-384
- hsa-miR-330-3p
- hsa-miR-148b-3p
- hsa-miR-3120-3p
- hsa-miR-424-3p
